beta-galactoside (CMP) alpha-2,3-sialyltransferase activity
Rattus norvegicus, Gene Ontology annotations

Catalysis of the reaction: CMP-N-acetylneuraminate + beta-D-galactosyl-(1->3)-N-acetyl-alpha-D-galactosaminyl-R = CMP + alpha-N-acetylneuraminyl-(2->3)-beta-D-galactosyl-(1->3)-N-acetyl-alpha-D-galactosaminyl-R.

Identifier: GO:0003836
Parent terms: is a sialyltransferase activity
Aspect: molecular function
Evidence codes: IBA biological aspect of ancestor; IDA direct assay; IEA electronic annotation; ISO sequence orthology; ISS sequence or structural similarity

Genes annotated directly (5):
- St3gal1 (ST3 beta-galactoside alpha-2,3-sialyltransferase 1): enables, IEA; IBA; ISO
- St3gal3 (ST3 beta-galactoside alpha-2,3-sialyltransferase 3): enables, ISO
- St3gal2 (ST3 beta-galactoside alpha-2,3-sialyltransferase 2): enables, IDA PMID:8144500; IEA; IBA; ISO
- C3h20orf173 (similar to human chromosome 20 open reading frame 173): enables, IBA
- St3gal4 (ST3 beta-galactoside alpha-2,3-sialyltransferase 4): enables, IEA; ISS; IBA; ISO
